CSNK1E (Homo sapiens): relations recorded in MSigDB transcription factor motif sets

CSNK1E has its expression controlled by ATF2; CEBPA; CEBPB; ELK1; FOXI1; FOXL1; HLF; LEF1; MAZ; MECOM; NFIL3; PAX4; POU2F1; PTF1A; SMAD1; SRF; TBP; TEF.